Organism: Macaca mulatta
Source: Gene Ontology annotations
Aspect: biological process
Evidence codes: IEA electronic annotation

Genes annotated directly (2):
- ACTN3 (actinin alpha 3): involved in, IEA
- CFLAR (CASP8 and FADD like apoptosis regulator): involved in, IEA

GO term: skeletal muscle atrophy
A process, occurring in skeletal muscle, that is characterized by a decrease in protein content, fiber diameter, force production and fatigue resistance in response to different conditions such as starvation, aging and disuse.
Identifier: GO:0014732
Parent terms: is a striated muscle atrophy; is a skeletal muscle adaptation
